Set: G-protein beta:gamma signalling
Species: Homo sapiens
Database: Harmonizome dataset Reactome Pathways 2024
Link: https://reactome.org/PathwayBrowser/#/R-HSA-397795
Set type: pathway
Association: protein-pathway associations from curated pathways
Measurement: association by literature curation

Genes (32):
AKT1, AKT2, AKT3, ARHGEF6, BTK, CDC42, GNB1, GNB2, GNB3, GNB4, GNB5, GNG10, GNG11, GNG12, GNG13, GNG2, GNG3, GNG4, GNG5, GNG7, GNG8, GNGT1, GNGT2, PAK1, PDPK1,
PIK3CG, PIK3R5, PIK3R6, PLCB1, PLCB2, PLCB3, RHOA
